# valproate

Organism: Homo sapiens
Source: Harmonizome dataset GeneRIF Biological Term Annotations
Set type: biological term
Association: gene-biological term associations from literature-supported statements describing functions of genes
Measurement: association by literature curation

Genes (17):
- ULBP2 (UL16 binding protein 2)
- NME1 (NME/NM23 nucleoside diphosphate kinase 1)
- VDR (vitamin D receptor)
- CYP2A6 (cytochrome P450 family 2 subfamily A member 6)
- MICA (MHC class I polypeptide-related sequence A)
- SLC6A3 (solute carrier family 6 member 3)
- SMN1 (survival of motor neuron 1, telomeric)
- POLG (DNA polymerase gamma, catalytic subunit)
- HDAC1 (histone deacetylase 1)
- AKT1 (AKT serine/threonine kinase 1)
- MICB (MHC class I polypeptide-related sequence B)
- XBP1 (X-box binding protein 1)
- SIX1 (SIX homeobox 1)
- CDKN2B (cyclin dependent kinase inhibitor 2B)
- F13A1 (coagulation factor XIII A chain)
- BIRC5 (baculoviral IAP repeat containing 5)
- SCN1A (sodium voltage-gated channel alpha subunit 1)
